Organism: Homo sapiens
Source: ChEA3 tissue library, innate immunity
Content: genes co-expressed with the factor in samples of this tissue

Co-expressed genes (300):
PIP4K2B, MSL1, DHX40, ARHGAP35, TTC3, CBX1, USP22, NUCKS1, HLTF, AP2B1, FNBP1L, SPTBN1, ROBO1, PRRC2B, TCAF1, ZNF354C, CEP290, CASD1, RBFOX2, ZNF532, SCAMP1, CASTOR3P, PTPN11, NUDT3, MAP6,
SYT11, ANK2, BCL9, NSD3, ABI2, SDK1, SCRN1, SMARCC2, MATR3, MYH10, CTNND2, GAB1, PJA2, PNMA2, SEPTIN3, CASK, AGAP1, KIF5A, TMCC1, PCDHGB6, MAGI3, KCTD3, MEX3A, STOX2, ADGRL2,
TMTC4, ARHGAP21, KIF3C, GOLGA2P10, ADGRB3, SEMA6A, ST8SIA2, KIF1A, RAB6B, DZIP1, CBX5, DZIP3, PCDHB2, KIAA1549, POU3F3, MCC, PGAP4, ZIC1, ZIC4, KIAA1549L, QKI, NMNAT2, B3GALNT1, KCNQ3, GOLGA2P7,
NRCAM, KIF3A, TP53BP1, DCLK2, EGLN1, KIF5C, CLCN3, TRIM2, DPP10, TMOD2, MAPK10, SOBP, RP3-403A15.5, FGF11, MAP2, WASF3, CRB2, SGCB, ZNF606, PTPRD, PTPRF, MAP9, DCX, RUFY3, AUTS2,
SV2A, SLAIN1, MAGI1, PFN2, GRIA1, TOP2B, CRMP1, PAM, ADCY1, STK39, VANGL2, DPYSL5, POU3F2, ELMOD1, JAM2, DCLK1, EFNB3, SALL2, RP11-382A20.3, GPRASP2, TMEM178B, DDAH1, MID1, WNT3, KAZN,
C14orf132, CDH2, GPM6B, NOVA2, IFT140, PNMA8A, ZNF536, ARHGEF25, MBOAT2, NEO1, FHOD3, ANKRD50, ZFYVE9, DACH1, FBXO11, SOX9, PIK3R3, DLG5, MPDZ, RCOR2, IGDCC4, CACNA2D1, L1CAM, KCNQ2, CXADR,
BSN, FZD3, ZNF608, MYEF2, HTATSF1, SMARCA1, SEPTIN11, TMEM132C, PAX3, TFAP2B, KIF21A, PPFIA2, SLC35F1, MAP1B, ASXL3, PCDHGB7, EBF2, ABAT, AFDN, EFNB2, GRIA3, ZNF521, MN1, CSRNP3, CLSTN1,
CNTN4, SPAST, CADM3, PPP1R9A, CPLX2, TENM3, CHL1, POU3F4, PRKAB2, FAM171A1, ZIC3, CNN3, FEZ1, TUBB2B, DPYSL3, PTPRG, PTPN21, ELAVL2, GPRASP1, NCKAP1, KIAA0408, NAP1L1, CLIP3, ADAM22, KIFAP3,
SOX11, MORN4, CASC3, PPP2R5E, PEG3, ST8SIA1, PHF14, FER, OGA, NAP1L3, LMX1B, RUNX1T1, ADGRL3, SCN3A, MEGF10, LIX1L, DYNC1LI2, ROBO2, DENND5B, ENAH, SYT13, FAM168A, PGAP1, TENM2, ABCA3,
NREP, NBEA, PARD3B, DBN1, DLG2, LRP4, CADM4, APC2, PAK3, MPP2, CADPS, TRIM9, ATAD1, PSIP1, ZNF423, NINL, SCN3B, LRRC4C, SERTAD4, DENND2A, SHC3, FMN2, AKAP6, KIF26B, NDFIP1,
ZEB1, PDZRN3, ATRX, CELSR2, PLXNA2, CNTN1, GRIA4, GSK3B, UBE2QL1, MEGF8, IL17RD, ZNF711, TMEFF1, JPH4, MCF2L, EPB41L4B, PCDHB10, SORBS1, AKT3, SOX4, KDM1A, APP, RCN2, ZKSCAN1, CD24,
FHL1, WNK3, SEPTIN7, SNCAIP, LRRTM2, ARK2C, FIBIN, RALGPS1, TMEM47, CORO2B, KDM3A, PRR36, NOVA1, FAM171B, NFASC, PCDH7, FIGN, RGMB, PTPRA, MLLT11, B4GAT1, SNAP91, RGS8, NCAN, DAB2IP

Transcription factor: ZFP90 (ZFP90 zinc finger protein)
